GO term: inositol trisphosphate phosphatase activity
Species: Xenopus tropicalis
Database: Gene Ontology annotations
Description: Catalysis of the reaction: myo-inositol trisphosphate + H2O = myo-inositol bisphosphate + phosphate.
Identifier: GO:0046030
Synonyms: IP(3) phosphatase activity; IP3 phosphatase activity
Parent terms: is a inositol phosphate phosphatase activity
Child terms with annotated genes: inositol-polyphosphate 5-phosphatase activity (15)
Aspect: molecular function
Evidence codes: IBA biological aspect of ancestor

Genes annotated directly (2):
- inpp5j (inositol polyphosphate-5-phosphatase J): enables, IBA
- inpp5k (inositol polyphosphate-5-phosphatase K): enables, IBA

Further genes annotated to more specific terms (14):
- inpp5a (inositol polyphosphate-5-phosphatase A)
- inpp5a.2 (inositol polyphosphate-5-phosphatase, 40kDa, gene 2)
- inpp5b (inositol polyphosphate-5-phosphatase B)
- inpp5e (inositol polyphosphate-5-phosphatase E)
- inppl1a (inositol polyphosphate phosphatase-like 1a)
- inppl1b (inositol polyphosphate phosphatase-like 1B)
- LOC101731958 (phosphatidylinositol polyphosphate 5-phosphatase type IV-like)
- LOC101734556 (phosphatidylinositol polyphosphate 5-phosphatase type IV-like)
- LOC101734627 (phosphatidylinositol polyphosphate 5-phosphatase type IV-like)
- LOC101735025 (phosphatidylinositol polyphosphate 5-phosphatase type IV-like)
- LOC116409534 (phosphatidylinositol polyphosphate 5-phosphatase type IV-like)
- ocrl (oculocerebrorenal syndrome of Lowe)
- synj1 (synaptojanin 1)
- synj2 (synaptojanin 2)
